double-stranded telomeric DNA binding
Arabidopsis thaliana, Gene Ontology annotations

Binding to double-stranded telomere-associated DNA.

Identifier: GO:0003691
Parent terms: is a double-stranded DNA binding; is a telomeric repeat DNA binding
Aspect: molecular function
Evidence codes: IBA biological aspect of ancestor; IDA direct assay; IEA electronic annotation

Genes annotated directly (11):
- TRB3 (telomere repeat binding factor 3): enables, IDA PMID:15060584; IEA; IBA
- AT1G72740 (Homeodomain-like/winged-helix DNA-binding family protein): enables, IEA; IBA
- AT1G17520 (Homeodomain-like/winged-helix DNA-binding family protein): enables, IEA; IBA
- AT1G54260 (winged-helix DNA-binding transcription factor family protein): enables, IEA
- TBP1: enables, IDA PMID:11513850
- TRB2 (Homeodomain-like/winged-helix DNA-binding family protein): enables, IDA PMID:15060584; IEA; IBA
- AT1G54230 (Winged helix-turn-helix transcription repressor DNA-binding protein): enables, IEA; IBA
- AT1G54240 (winged-helix DNA-binding transcription factor family protein): enables, IEA
- TRP1: enables, IDA PMID:11278537
- RAD50 (DNA repair-recombination protein (RAD50)): enables, IBA
- TRB1 (telomere repeat binding factor 1): enables, IDA PMID:18479720; IEA; IBA
